# PMC7352604 F4

Organism: Homo sapiens
Source: Enrichr library PFOCR Pathways 2023
Set type: genes read from a pathway figure of a published paper
Resource: https://pfocr.wikipathways.org/

Genes (12):
CALR CLTA CANX IFNG CTSH B2M TAPBP HLA-DRB1 TNF TP53 SUSD3 CD4

Study: PMC7352604
